TCTE1
Homo sapiens, miEAA, NPInter mature

microRNAs (4):
- hsa-miR-3167
- hsa-miR-6504-5p
- hsa-miR-876-3p
- hsa-miR-3064-5p
